Matthew-Wood syndrome
Homo sapiens, Enrichr library Jensen DISEASES

Set type: genes associated with a disease
Resource: http://diseases.jensenlab.org/

Genes (9):
- ALDH1A2 (aldehyde dehydrogenase 1 family member A2)
- ALDH1A3 (aldehyde dehydrogenase 1 family member A3)
- FGF10 (fibroblast growth factor 10)
- FRAS1 (Fraser extracellular matrix complex subunit 1)
- FREM2 (FRAS1 related extracellular matrix 2)
- GDF6 (growth differentiation factor 6)
- RBP4 (retinol binding protein 4)
- STRA6 (signaling receptor and transporter of retinol STRA6)
- VSX2 (visual system homeobox 2)
